# GW405841X

Organism: Homo sapiens
Source: Probes & Drugs

Targets (15):
- CLK4 (CDC like kinase 4): inhibitor; biochemical pActivity 6.18
- TNIK (TRAF2 and NCK interacting kinase): inhibitor; biochemical pActivity 5.98
- CSNK2A1 (casein kinase 2 alpha 1): inhibitor; biochemical pActivity 6.18
- JAK1 (Janus kinase 1): inhibitor; biochemical pActivity 6.14
- CDC7 (cell division cycle 7): inhibitor; biochemical pActivity 5.97
- GAK (cyclin G associated kinase): inhibitor; biochemical pActivity 6.86
- CLK1 (CDC like kinase 1): inhibitor; biochemical pActivity 5.86
- RIOK2 (RIO kinase 2): inhibitor; biochemical pActivity 5.72
- AURKA (aurora kinase A): biochemical pActivity 7.05
- PIK3C2B (phosphatidylinositol-4-phosphate 3-kinase catalytic subunit type 2 beta): inhibitor; biochemical pActivity 6.03
- CSNK2A2 (casein kinase 2 alpha 2): inhibitor; biochemical pActivity 5.99
- RAF1 (Raf-1 proto-oncogene, serine/threonine kinase): biochemical pActivity 7.89
- PI4KB (phosphatidylinositol 4-kinase beta): inhibitor; biochemical pActivity 6.71
- CSNK2A3 (casein kinase 2 alpha 3): inhibitor; biochemical pActivity 6.18
- BMPR2 (bone morphogenetic protein receptor type 2): inhibitor; biochemical pActivity 5.91
